Organism: Homo sapiens
Source: miEAA, NPInter mature

microRNAs (16):
hsa-miR-133b hsa-miR-135b-5p hsa-miR-138-2-3p hsa-miR-212-5p hsa-miR-378a-5p hsa-miR-378b hsa-miR-378c hsa-miR-378d hsa-miR-378e hsa-miR-378f hsa-miR-378h hsa-miR-378i hsa-miR-422a hsa-miR-495-3p hsa-miR-5688 hsa-miR-877-3p

microRNA set: ELMO2
